# ZNF526 (zinc finger protein 526)

Organism: Homo sapiens
Source: ChEA3 tissue library, adipose
Content: genes co-expressed with the factor in samples of this tissue

Co-expressed genes (300):
YEATS2, GTF3C1, URB1, CBX6, TXLNA, POLR3D, AP3D1, EVC, TRIM32, ACTL10, S1PR2, CCDC142, POLR1A, GCN1, TIGD5, ZNF324B, USP35, DLG5, RTL10, KDM5B, GPSM1, GNB1L, AARS2, GBF1, B3GNT9,
NACC1, SIPA1L3, PCDHGB4, CLIP2, RNF216, SIMC1, ZFP64, ZBED4, TCAF1P1, NF2, ZNF497, XYLT2, POLR3A, EMC1, PCDHGA11, HEATR6, LRRC41, PCDHGB5, PLXNA1, PCDHGB3, MAP1A, COPG1, CCDC78, PRKCA, PPP1R37,
FBXW8, P3H1, SEPTIN9, ZNF574, NCS1, LRRC8E, TRAM2, USP22, TCP11L1, IGF2BP2, ASB6, MINAR1, CHPF2, RIN1, WDR12, GDF11, ARSJ, MEAK7, ZNF215, CPT1C, KDM1A, SEC24D, RBM12, NCDN, ZSCAN22,
ZNF668, ZNF425, LLGL1, CUL7, TMEM39A, POLR1G, TRIM11, FARP2, MOCOS, FKRP, CHEK1, GLIS3, TECPR2, HHIPL1, NIBAN2, TBCCD1, ARHGEF18, NEK6, SF3B3, DHX37, ZSCAN23, RPS11P5, PCDHGC5, AMER1, GOLGA3,
ZNF8-ERVK3-1, POLH, TLCD3A, SAMD4B, SLC38A7, SBF1, SFXN5, PRRT3, ZNF48, RAB11FIP5, PCDHGA4, PLEC, NAB2, TM9SF1, TENM3, GGN, FOXK1, HS3ST3B1, AEN, TMED3, SEC31A, UGDH, PDCD11, ATP8B2, KLHL26,
HDLBP, HYCC1, DHX8, TRAF7, MTCL1, MOCS3, NIM1K, VARS1, PRELID3A, KIAA0513, PPP1R10, VPS18, CAD, SH3PXD2B, ZC3HAV1L, TP53RK, HAGHL, ZNF286A, EMILIN1, ALDH18A1, UCK2, KLHL11, ORAI2, RP11-598P20.3, MYO1E,
TRIO, ELOVL4, CENPBD2P, SEC14L2, SNX32, ZNF500, TSPAN5, PLIN3, APC2, P3H4, SEC61A1, PKNOX1, DNAAF5, FKBP10, CPLANE2, AP2A1, TBL2, NEK10, TSPYL3, PCDHGA6, IGF2BP3, LSM11, ZNF516, CARM1, EEF2,
FOXL1, QPCTL, ELK1, ZNF282, RUVBL1, GTF3C4, DDX31, VASN, NUDT11, SLC26A1, KIRREL1, ZNF771, CANT1, IPO4, FLNC, SLC2A10, MEIS3, METTL22, SH3BP4, CCDC8, NOL6, PPP5C, FAM53A, HIF1A, POPDC3,
TTLL12, XYLT1, RAI14, CTB-50L17.10, SLC35E4, CBARP, MAP2K2, PLCB3, TMPPE, CPNE7, PDE12, FERMT1, KDM4B, SPECC1L, SH3GL1, DHX30, DDB1, GALNT2, SPC24, MSH6, MYBBP1A, EVC2, TONSL, KCNJ14, FN1,
CERCAM, CEP72, HS3ST3A1, LAMC1, SLC9D1, NAV2, PDLIM4, MMP14, PCDHGB8P, COL6A3, PCDHGA5, CTDP1, PPAT, FOXK2, RRP1, UBE3D, HCFC1, MAPK12, AP5S1, ENTPD7, ABCC1, SERPINH1, CAPRIN1, CLEC16A, ABL1,
XXYLT1, SHMT2, ST3GAL2, RNF40, MTAP, GMPS, CAPN15, CPS1, SPRN, AFAP1, SNPH, BRIP1, SMG9, LRRC59, ERCC2, SAMD15, NTN3, GTF2IRD1, CKAP4, ANKRD34A, NAIF1, COA7, SLC35F2, XYLB, INTS1,
FSCN1, SPATA2, TTI1, PIK3R2, CASTOR2, SPINDOC, TEKTIP1, MEX3D, BNC2, SLC35B2, NXN, PFKM, UTP20, ANO7, GJD3, ULBP3, CTH, TP53BP1, RPTOR, SIX4, H2BC12L, PYCR1, HPS6, PLXNA3, PANO1
